Organism: Homo sapiens
Source: miEAA, NPInter precursor

microRNAs (2):
- hsa-mir-206
- hsa-mir-24-1

microRNA set: CTD-2555O16.2
